type 5 metabotropic glutamate receptor binding (GO:0031802)
Mus musculus, miEAA, GO Annotations indirect mature

microRNAs (29):
mmu-let-7b-5p, mmu-miR-1192, mmu-miR-129-5p, mmu-miR-149-5p, mmu-miR-1897-5p, mmu-miR-199a-3p, mmu-miR-223-3p, mmu-miR-26a-5p, mmu-miR-297a-5p, mmu-miR-297b-5p, mmu-miR-297c-5p, mmu-miR-301b-3p, mmu-miR-3093-5p, mmu-miR-340-5p, mmu-miR-425-5p, mmu-miR-448-3p, mmu-miR-466f-3p, mmu-miR-467f, mmu-miR-495-3p, mmu-miR-669c-5p, mmu-miR-669f-3p, mmu-miR-669h-3p, mmu-miR-669i, mmu-miR-669j, mmu-miR-669k-3p,
mmu-miR-669n, mmu-miR-758-3p, mmu-miR-876-5p, mmu-miR-9-5p
